regulation of superoxide dismutase activity
Rattus norvegicus, Gene Ontology annotations

Any process that modulates the frequency, rate or extent of superoxide dismutase activity.

Identifier: GO:1901668
Synonyms: regulation of superoxide:superoxide oxidoreductase activity
Parent terms: is a regulation of oxidoreductase activity
Aspect: biological process
Evidence codes: ISS sequence or structural similarity

Genes annotated directly (1):
- Szt2 (SZT2 subunit of KICSTOR complex): involved in, ISS PMID:20045724
